Human papillomavirus type 12 early protein (gene: E6)
Homo sapiens, Enrichr library Virus-Host PPI P-HIPSTer 2020

Set type: human proteins that interact, or are predicted to interact, with a virus or viral protein
Resource: http://phipster.org/

Genes (10):
SRC, STAT1, ELAVL1, ARHGEF4, GRB2, STAT3, APP, FN1, ESR1, BAG3
